Gene list: CTCF_K562_hg19_2 (part 2 of 3)
Species: Homo sapiens
Database: Harmonizome dataset ENCODE Transcription Factor Binding Site Profiles
Set type: transcription factor binding site profile
Association: gene-transcription factor binding site profile associations by binding of transcription factor near transcription start site of gene in cell line
Measurement: transcription factor DNA-binding by ChIP-seq

Genes, continued:
HERC6, HERPUD1, HES1, HES3, HES4, HES5, HES6, HEXB, HEXD, HEXIM2, HEY2, HEYL, HFE, HFM1, HGFAC, HGS, HGSNAT, HHATL, HHEX, HIBADH, HIBCH, HIC1, HIC2, HIF1AN, HILPDA,
HINT1, HINT2, HINT3, HIP1R, HIPK1, HIPK2, HIPK3, HIRA, HLCS, HLX, HM13, HMBOX1, HMCN1, HMG20A, HMGA1, HMGCR, HMGCS1, HMGN1, HMGN2, HMGN3, HMGXB3, HMMR, HMOX2, HMSD, HMX2,
HNF1A-AS1, HNRNPA0, HNRNPAB, HNRNPDL, HNRNPF, HNRNPH1, HNRNPH3, HNRNPK, HNRNPL, HNRNPLL, HNRNPR, HNRNPU, HNRNPUL1, HNRNPUL2, HNRNPUL2-BSCL2, HOMER1, HOMER3, HOOK2, HOOK3, HOXA10, HOXA10-HOXA9, HOXA9, HOXB2, HOXB5, HOXC10,
HOXC4, HOXC5, HOXC6, HOXD10, HOXD13, HOXD8, HPCA, HPCAL1, HPD, HPF1, HPGD, HPS3, HPS6, HPX, HR, HRAS, HRK, HROB, HS1BP3, HS3ST2, HS3ST3B1, HSCB, HSD11B2, HSD17B1, HSD17B10,
HSD17B11, HSD17B14, HSD17B6, HSD17B7, HSD17B7P2, HSD3B7, HSDL1, HSDL2, HSF2, HSF2BP, HSP90AB1, HSPA13, HSPA1L, HSPA4L, HSPA5, HSPB1, HSPB6, HSPB7, HSPB9, HSPH1, HTR1A, HTR1E, HTR5A, HTR7, HTR7P1,
HTRA2, HTT, HTT-AS, HUNK, HYAL2, HYAL3, HYCC1, HYCC2, HYKK, HYOU1, HYPK, IARS1, IBA57, IBTK, ICA1, ICA1L, ICAM1, ICAM4, ICAM5, ICE2, ICMT, ICOSLG, IDE, IDH1, IDH3G,
IDS, IDUA, IER2, IER3, IER5, IER5L, IFFO1, IFFO2, IFI35, IFI6, IFITM1, IFITM2, IFITM5, IFNAR2, IFNGR2, IFNL2, IFNL3, IFT20, IFT22, IFT25, IFT38, IFT46, IFT70B, IFT74, IGBP1,
IGF1R, IGF2BP1, IGF2BP2, IGF2BP3, IGF2R, IGFBP3, IGFBP4, IGFBP5, IGFBP6, IGFLR1, IGHMBP2, IGSF11, IGSF22, IGSF9, IKBIP, IKBKB, IKBKE, IKZF1, IKZF2, IKZF3, IL10RA, IL11RA, IL12A, IL12B, IL15RA,
IL17C, IL17D, IL17RB, IL17RC, IL17REL, IL19, IL1RAP, IL1RAPL2, IL20, IL27, IL27RA, IL36B, IL36RN, IL6, IL6R, IL6ST, ILDR2, ILF3, ILK, IMMP2L, IMMT, IMP3, IMP4, IMPA2, IMPDH1,
IMPDH2, INAVA, INCENP, ING1, ING2, ING5, INHBB, INHBE, INIP, INKA1, INKA2, INO80D, INPP4A, INPP5A, INPP5B, INPP5D, INPP5E, INPP5F, INPP5K, INPPL1, INS, INS-IGF2, INSIG1, INSL6, INSM2,
INSR, INSRR, INSYN2B, INTS1, INTS10, INTS14, INTS15, INTS3, INTS7, INTS8, INTS9, IP6K3, IPO13, IPO7, IPO8, IPO9, IQCC, IQCN, IQGAP2, IQSEC3, IQUB, IRAG1, IRAG1-AS1, IRAK2, IRAK4,
IREB2, IRF1, IRF2, IRF2BP1, IRF2BP2, IRF2BPL, IRF3, IRF9, IRGM, IRGQ, IRS1, IRX5, IRX6, ISCU, ISG15, ISG20, ISG20L2, ISLR2, ISM2, ISOC1, IST1, ISY1, ISY1-RAB43, ISYNA1, ITFG2,
ITGA10, ITGA3, ITGA4, ITGA6, ITGA9, ITGAV, ITGB1BP1, ITGB3, ITGB5, ITGB8, ITLN1, ITLN2, ITM2B, ITM2C, ITPK1, ITPKA, ITPKC, ITPR1, ITPR2, ITPR3, ITPRID2, IVNS1ABP, IWS1, IZUMO4, JADE1,
JADE2, JADE3, JAG1, JAG2, JAGN1, JAK2, JAM2, JARID2, JDP2, JKAMP, JMJD1C, JMJD6, JMJD8, JMY, JOSD1, JOSD2, JPT2, JRK, JUN, JUNB, JUND, JUP, KANK1, KANK2, KANK3,
KASH5, KAT2B, KAT5, KAT6B, KAT8, KATNA1, KATNB1, KATNBL1, KAZALD1, KAZN, KBTBD13, KBTBD2, KBTBD3, KCNA2, KCNA4, KCNA7, KCNAB2, KCNB1, KCNC3, KCNC4, KCND1, KCND2, KCNE1, KCNG3, KCNH1,
KCNH2, KCNH3, KCNH4, KCNH8, KCNJ11, KCNJ18, KCNJ2, KCNJ5-AS1, KCNJ6, KCNJ8, KCNK12, KCNK13, KCNK15, KCNK5, KCNN4, KCNQ1DN, KCNQ1OT1, KCNQ3, KCNQ5, KCNT1, KCTD11, KCTD12, KCTD15, KCTD17, KCTD18,
KCTD19, KCTD20, KCTD6, KCTD8, KDELR1, KDELR3, KDF1, KDM1A, KDM1B, KDM2A, KDM2B, KDM3B, KDM6B, KDM7A, KEAP1, KEL, KHDC1, KHDC4, KHDRBS3, KHK, KHNYN, KHSRP, KIAA0040, KIAA0232, KIAA0319L,
KIAA0513, KIAA1143, KIAA1191, KIAA1328, KIAA1549, KIAA1549L, KIAA1671, KIAA1958, KIF11, KIF13A, KIF15, KIF18B, KIF19, KIF1B, KIF20A, KIF20B, KIF21A, KIF21B, KIF22, KIF25, KIF26A, KIF26B, KIF27, KIF2A, KIF2C,
KIF3C, KIF4A, KIF5A, KIF5B, KIF9, KIFAP3, KIFBP, KIFC2, KIFC3, KIRREL1, KIRREL3-AS3, KISS1R, KIT, KIZ, KLC1, KLC2, KLC3, KLF1, KLF10, KLF13, KLF14, KLF16, KLF2, KLF5, KLHDC10,
KLHDC2, KLHDC8B, KLHDC9, KLHL11, KLHL12, KLHL15, KLHL18, KLHL20, KLHL21, KLHL22, KLHL24, KLHL27, KLHL30, KLHL35, KLHL36, KLHL42, KLHL5, KLHL7, KLHL8, KLK10, KLK12, KLK8, KLLN, KMT2C, KMT2D,
KMT2E, KMT5B, KMT5C, KNDC1, KPNA3, KPTN, KRABD5, KREMEN2, KRI1, KRIT1, KRT15, KRT17, KRT19, KRT82, KRT8P41, KRTAP10-4, KRTAP10-7, KRTAP2-1, KRTAP2-2, KRTAP5-10, KRTAP5-5, KRTAP7-1, KRTCAP2, KRTCAP3, KYAT1,
L2HGDH, L3HYPDH, L3MBTL1, LACTB, LACTB2, LAMA5, LAMC1, LAMC2, LAMC3, LAMTOR1, LAMTOR2, LANCL2, LANCL3, LAP3, LAPTM4A, LAPTM4B, LARGE2, LARP1B, LARP7, LASP1, LATS2, LBH, LBX2, LCA5L, LCAT,
LCE1F, LCE3A, LCLAT1, LCN10, LCN15, LCN2, LCN8, LCOR, LCORL, LCTL, LDAF1, LDB1, LDHC, LDLR, LDLRAP1, LEF1, LEMD2, LENG1, LENG9, LEO1, LEPR, LETM1, LETMD1, LGALS1, LGALS8-AS1,
LGI4, LGR6, LHB, LHFPL2, LHFPL7, LHPP, LIAT1, LIF, LIG3, LILRA6, LILRB3, LIMA1, LIMD1, LIMD2, LIMK2, LIMS1, LIN28B, LIN52, LIN54, LIN7B, LIN7C, LIN9, LINC00160, LINC00173, LINC00207,
LINC00221, LINC00226, LINC00229, LINC00235, LINC00240, LINC00273, LINC00324, LINC00421, LINC00460, LINC00466, LINC00475, LINC00482, LINC00486, LINC00574, LINC01011, LINC01465, LINC01547, LINC01551, LINC01600, LINC01621, LINC01963, LINC02210, LINC02249, LINC02716, LINC02870,
LINC02875, LINC02908, LINC02913, LINC03040, LINGO1, LIX1, LKAAEAR1, LLGL2, LMAN2L, LMBR1, LMBR1L, LMBRD1, LMNB1, LMNTD2, LMO1, LMOD1, LMOD3, LMTK2, LNPEP, LNX2, LOC100093631, LOC100128076, LOC100128164, LOC100128239, LOC100128531,
LOC100129027, LOC100129520, LOC100130417, LOC100130950, LOC100130987, LOC100131655, LOC100132062, LOC100132111, LOC100132287, LOC100132352, LOC100132356, LOC100132741, LOC100132891, LOC100133050, LOC100133091, LOC100133286, LOC100133331, LOC100133920, LOC100134368, LOC100190940, LOC100192426, LOC100268168, LOC100287042, LOC100287944, LOC100288069,
LOC100288181, LOC100288778, LOC100288814, LOC100289561, LOC100294362, LOC100499194, LOC100505478, LOC100505549, LOC100505622, LOC100505658, LOC100505666, LOC100505795, LOC100505918, LOC100506023, LOC100506368, LOC100506474, LOC100506746, LOC100506990, LOC100507140, LOC100507194, LOC100507373, LOC100507501, LOC100507557, LOC100507577, LOC100507600,
LOC100630918, LOC100630923, LOC113230, LOC145783, LOC148413, LOC148709, LOC150776, LOC153684, LOC154449, LOC154761, LOC155060, LOC200772, LOC220729, LOC256880, LOC283194, LOC283335, LOC283731, LOC284009, LOC284080, LOC284395, LOC284412, LOC284632, LOC284837, LOC284950, LOC285074,
LOC285626, LOC285740, LOC285847, LOC286059, LOC286190, LOC344967, LOC388242, LOC389247, LOC389765, LOC391322, LOC400927, LOC401463, LOC439994, LOC440028, LOC440117, LOC440300, LOC440600, LOC440700, LOC441242, LOC613037, LOC613038, LOC63930, LOC642236, LOC642361, LOC642852,
LOC643339, LOC643542, LOC643923, LOC644145, LOC644961, LOC645513, LOC646762, LOC646938, LOC648691, LOC652276, LOC653486, LOC654342, LOC727710, LOC727924, LOC728084, LOC728554, LOC728613, LOC728743, LOC728752, LOC729609, LOC729737, LOC730101, LOC730102, LOC730668, LOC81691,
LOC91450, LOC93622, LOH12CR2, LONP1, LONRF1, LONRF2, LONRF3, LOXHD1, LOXL1, LPA, LPCAT3, LPCAT4, LPGAT1, LPIN1, LPIN2, LPIN3, LPXN, LRATD1, LRBA, LRCH1, LRFN2, LRFN4, LRIF1, LRIG1, LRIG2,
LRP1, LRP10, LRP11, LRP4, LRP5, LRRC10B, LRRC15, LRRC20, LRRC24, LRRC34, LRRC36, LRRC37A3, LRRC3C, LRRC41, LRRC42, LRRC46, LRRC47, LRRC4C, LRRC57, LRRC58, LRRC59, LRRC61, LRRC71, LRRC75A, LRRC8A,
LRRC8C, LRRC8C-DT, LRRFIP2, LRRK1, LRWD1, LSM11, LSM4, LSM6, LSMEM1, LSR, LSS, LTB4R2, LTBP1, LTBP2, LTBP3, LTBP4, LTK, LUC7L2, LURAP1L, LUZP1, LXN, LY6K, LYL1, LYN, LYPLAL1,
LYRM9, LYSET, LYSMD3, LYST, LZIC, LZTR1, LZTS2, M6PR, MACC1, MACF1, MACIR, MACROD1, MACROH2A2, MAD2L1, MADCAM1, MADD, MAF, MAF1, MAFA, MAFB, MAFF, MAFG, MAFG-AS1, MAFK, MAGEA8,
MAGEA9, MAGEA9B, MAGEB2, MAGED1, MAGEL2, MAGIX, MALAT1, MALL, MALT1, MAML2, MAML3, MAN1A1, MAN1A2, MAN1B1, MAN1C1, MAN2A1, MAN2A2, MAN2B2, MAN2C1, MANSC1, MAOA, MAP1LC3B, MAP1LC3C, MAP2, MAP2K1,
MAP2K2, MAP2K7, MAP3K10, MAP3K12, MAP3K14, MAP3K20, MAP3K3, MAP3K4, MAP3K5, MAP3K6, MAP4, MAP4K2, MAP4K4, MAP4K5, MAP7, MAPK1, MAPK11, MAPK14, MAPK1IP1L, MAPK8IP1, MAPK8IP3, MAPK9, MAPKAPK3, MAPKBP1, MAPRE1,
MAPT, MARCHF2, MARCHF3, MARCHF5, MARCHF6, MARCHF7, MARCHF8, MARCHF9, MARCKS, MARCKSL1, MARF1, MARK2, MARK3, MARS1, MARVELD1, MAST1, MAST3, MASTL, MAT2A, MAT2B, MATCAP1, MATN2, MATN4, MATR3, MAU2,
MAVS, MAZ, MB, MBD1, MBD2, MBD3, MBD3L5, MBD5, MBD6, MBLAC1, MBLAC2, MBOAT1, MBOAT4, MBOAT7, MBTPS1, MBTPS2, MC1R, MC3R, MC5R, MCEMP1, MCFD2, MCIDAS, MCL1, MCM10, MCM3AP,
MCM3AP-AS1, MCRIP1, MCTP1, MCU, MCUR1, MDC1, MDGA1, MDH2, MDK, MDM2, MDP1, MEAF6, MEAK7, MECOM, MECR, MED11, MED12L, MED13, MED13L, MED14, MED15, MED17, MED18, MED20, MED22,
MED23, MED25, MED26, MED29, MED4, MEF2D, MEG3, MEGF10, MEGF11, MEGF8, MELTF, MELTF-AS1, MEMO1, MEPCE, MERTK, MESD, MESP1, MESP2, MEST, MET, METAP1, METAP1D, METRN, METTL14, METTL17,
METTL21A, METTL23, METTL25, METTL25B, METTL26, METTL2A, METTL2B, METTL5, METTL8, MEX3B, MEX3C, MFAP3L, MFF, MFGE8, MFHAS1, MFSD11, MFSD12, MFSD2B, MFSD6, MFSD8, MGA, MGAT2, MGAT4A, MGAT4B, MGAT5B,
MGC12916, MGC16275, MGC72080, MGRN1, MGST3, MIB1, MIB2, MICAL1, MICAL2, MICAL3, MICALL1, MIDN, MIEN1, MIF, MIF4GD, MIGA2, MIMS1, MINDY1, MINDY2, MINPP1, MIPEP, MIPOL1, MIR1-1HG, MIR100HG, MIR1181,
MIR1224, MIR1226, MIR1228, MIR1238, MIR124-2, MIR124-3, MIR1250, MIR126, MIR1260B, MIR1287, MIR129-1, MIR1306, MIR130A, MIR130B, MIR1322, MIR1324, MIR138-1, MIR141, MIR142, MIR143, MIR144, MIR145, MIR148A, MIR148B, MIR153-1,
MIR17, MIR17HG, MIR181C, MIR184, MIR18A, MIR1908, MIR191, MIR1915, MIR1915HG, MIR193A, MIR197, MIR200C, MIR202, MIR22, MIR22HG, MIR23A, MIR23AHG, MIR24-1, MIR24-2, MIR25, MIR26A1, MIR27A, MIR2861, MIR29A, MIR301B,
MIR3074, MIR3124, MIR3128, MIR3130-1, MIR3130-2, MIR3131, MIR3155A, MIR3155B, MIR3158-1, MIR3158-2, MIR3183, MIR3185, MIR3188, MIR3189, MIR3190, MIR3191, MIR3196, MIR3197, MIR320A, MIR320B1, MIR330, MIR33B, MIR34B, MIR34C, MIR3609,
MIR3613, MIR3614, MIR3615, MIR3618, MIR3648-1, MIR3650, MIR3651, MIR3654, MIR3656, MIR3659, MIR365A, MIR3661, MIR3663, MIR3675, MIR3678, MIR3684, MIR3687-1, MIR373, MIR375, MIR3907, MIR3913-1, MIR3913-2, MIR3917, MIR3925, MIR3935,
MIR3939, MIR3940, MIR3960, MIR425, MIR4252, MIR4253, MIR4281, MIR4291, MIR4322, MIR4323, MIR4420, MIR4442, MIR4443, MIR4469, MIR4470, MIR4472-2, MIR4488, MIR449A, MIR449B, MIR449C, MIR4500HG, MIR4505, MIR4513, MIR4514, MIR4515,
MIR4519, MIR451A, MIR451B, MIR4521, MIR4531, MIR4540, MIR4638, MIR4647, MIR4648, MIR4649, MIR4651, MIR4652, MIR4655, MIR4658, MIR4664, MIR4666A, MIR4672, MIR4674, MIR4678, MIR4683, MIR4687, MIR4690, MIR4695, MIR4697, MIR4709,
MIR4712, MIR4724, MIR4732, MIR4739, MIR4740, MIR4743, MIR4754, MIR4757, MIR4761, MIR4767, MIR4777, MIR4779, MIR4784, MIR4787, MIR4792, MIR4801, MIR484, MIR548W, MIR567, MIR589, MIR601, MIR614, MIR615, MIR636, MIR638,
MIR646HG, MIR661, MIR663A, MIR663B, MIR708, MIR759, MIR760, MIR762, MIR769, MIR770, MIR9-1, MIR9-2HG, MIR92B, MIR93, MIR937, MIR942, MIRLET7I, MIS18A, MIS18BP1, MISO1, MITD1, MIX23, MIXL1, MKNK1, MKNK2,
MKS1, MLEC, MLF2, MLH1, MLKL, MLLT1, MLLT11, MLNR, MLST8, MLX, MMAA, MMACHC, MMP11, MMP14, MMP15, MMP17, MND1, MNX1, MOAP1, MOB1A, MOB1B, MOB2, MOB3A, MOB3B, MOCOS,
MOGS, MON1A, MORC1, MORC2, MORC2-AS1, MORC4, MORF4L1, MORF4L2, MORN1, MORN3, MORN4, MORN5, MOSMO, MOSPD3, MOV10, MPC1, MPG, MPHOSPH6, MPLKIP, MPND, MPPED2, MPV17, MPZL1, MRAP2, MRAS,
MRC2, MREG, MRGPRF, MRGPRG, MRGPRG-AS1, MRGPRX4, MRM1, MRM2, MRNIP, MROH1, MROH8, MRPL10, MRPL11, MRPL12, MRPL14, MRPL16, MRPL17, MRPL20, MRPL21, MRPL23, MRPL30, MRPL34, MRPL36, MRPL38, MRPL39,
MRPL4, MRPL40, MRPL41, MRPL42, MRPL46, MRPL54, MRPL55, MRPL58, MRPS11, MRPS12, MRPS16, MRPS18C, MRPS2, MRPS27, MRPS28, MRPS30, MRPS31, MRPS33, MRPS34, MRPS5, MRPS6, MRPS7, MRRF, MS4A15, MS4A6E,
MS4A8, MSANTD3, MSC, MSH3, MSH6, MSI1, MSL1, MSL2, MSL3, MSN, MSRB1, MST1, MST1P2, MST1R, MSTO2P, MSX1, MT1DP, MT1IP, MTA2, MTCH2, MTDH, MTERF1, MTF1, MTFMT, MTFP1,
MTFR1, MTFR1L, MTG1, MTHFD1L, MTHFD2, MTHFS, MTIF2, MTMR3, MTMR4, MTMR6, MTMR9, MTNAP1, MTNR1A, MTOR, MTRES1, MTRF1L, MTX1, MTX2, MUC1, MUC5B, MUCL1, MUCL3, MUM1, MUS81, MVB12B,
MVD, MX2, MXD1, MXD3, MXI1, MYB, MYBL1, MYC, MYCBP2, MYCL, MYCN, MYCNOS, MYEOV, MYH10, MYH16, MYH7, MYH7B, MYH9, MYL12A, MYL12B, MYL6, MYL6B, MYL9, MYLIP, MYLK-AS1,
MYLK4, MYNN, MYO10, MYO15B, MYO18A, MYO18B, MYO19, MYO1B, MYO1D, MYO1F, MYO1H, MYO3A, MYO5A, MYO5B, MYO7A, MYO9A, MYOD1, MYOF, MYOG, MYOM3, MYORG, MYRF, MYRIP, MYSM1, MYZAP,
MZF1, MZT2A, MZT2B, N4BP1, N4BP2, N4BP2L2, N4BP3, NAA20, NAA38, NAA40, NAA50, NAA80, NAAA, NABP2, NADK, NADK2, NAE1, NAGA, NALF1, NANOS1, NANOS2, NANS, NAP1L1, NAPA, NAPB,
NASP, NAT10, NAT14, NAXD, NAXE, NBEAL2, NBEAP1, NBL1, NBN, NBPF1, NBPF10, NBPF15, NBPF7P, NBPF9, NBR1, NBR2, NCALD, NCAM2, NCAPD3, NCAPG2, NCBP2, NCBP3, NCCRP1, NCDN, NCEH1,
NCK1, NCKAP1, NCKAP1L, NCKIPSD, NCOA2, NCOA3, NCOA4, NCOA5, NCOR1, NCOR2, NCR2, NCS1, NDC1, NDE1, NDFIP1, NDRG1, NDRG3, NDST2, NDUFA10, NDUFA6, NDUFA7, NDUFA8, NDUFAB1, NDUFAF3, NDUFAF4,
NDUFAF6, NDUFB10, NDUFB11, NDUFB2, NDUFB3, NDUFB6, NDUFB7, NDUFB9, NDUFS6, NDUFS7, NDUFV1, NECAB2, NECAB3, NECAP2, NECTIN1, NECTIN2, NEDD4, NEDD4L, NEFH, NEK1, NEK5, NEK7, NEK8, NELFA, NELFB,
NEMF, NEO1, NES, NETO2, NEU1, NEURL2, NEURL3, NEUROG2, NF2, NFASC, NFATC1, NFATC2, NFATC3, NFATC4, NFE2, NFE2L2, NFE2L3, NFIB, NFIC, NFIL3, NFIX, NFKB1, NFKB2, NFKBIA, NFKBIE,
NFKBIL1, NFS1, NFU1, NFYA, NGDN, NGF, NGFR, NHEJ1, NHERF1, NHERF2, NHLRC1, NHS, NHSL1-AS1, NHSL2, NHSL3, NIBAN2, NICOL1, NIFK, NIP7, NIPA1, NIPA2, NIPAL1, NIPAL3, NIPBL, NIPSNAP2,
NIPSNAP3B, NIT1, NKAIN2, NKD2, NKIRAS1, NKTR, NKX2-1, NLE1, NLGN3, NLRP8, NLRX1, NME1, NME1-NME2, NME2, NME3, NME4, NME9, NMNAT1, NMNAT3, NMRAL1, NMT2, NMU, NMUR1, NOA1, NOB1,
NOC3L, NOC4L, NOCT, NOG, NOL10, NOL11, NOL3, NOL4L, NOL7, NOL9, NOM1, NOMO1, NOMO2, NOMO3, NONO, NOP10, NOP14, NOP14-AS1, NOP53, NOS1AP, NOS3, NOSIP, NOTCH1, NOTUM, NOXA1,
NPAS1, NPAS2, NPAT, NPBWR1, NPC1, NPDC1, NPFF, NPHP3, NPHP3-ACAD11, NPHP3-AS1, NPHP4, NPPA-AS1, NPPB, NPPC, NPR1, NPR2, NPR3, NPRL3, NPTX1, NPTXR, NPW, NPY1R, NQO2, NR0B1, NR1D2,
NR1H3, NR2C1, NR2C2, NR2F1, NR2F2, NR4A1, NR4A2, NR4A3, NR5A1, NR6A1, NRARP, NRBF2, NRF1, NRG1, NRG2, NRGN, NRN1L, NRP1, NRTN, NRXN2, NSA2, NSFL1C, NSG1, NSG2, NSL1,
NSMAF, NSMCE1, NSMCE2, NSMCE4A, NSUN2, NSUN4, NSUN5P1, NSUN5P2, NT5C, NT5C1A, NT5DC1, NT5DC2, NT5DC3, NTAN1, NTAQ1, NTF4, NTHL1, NTMT1, NTRK1, NTRK2, NTSR1, NUAK2, NUBP2, NUCB1, NUDCD2,
NUDCD3, NUDT1, NUDT15, NUDT16L1, NUDT17, NUDT18, NUDT19, NUDT22, NUDT3, NUDT4, NUDT4B, NUDT7, NUDT8, NUFIP1, NUMBL, NUP153, NUP160, NUP205, NUP210, NUP214, NUP37, NUP43, NUP98, NUS1, NUSAP1,
NWD1, NWD2, NXF1, NXN, NXPH1, NXPH3, NXPH4, NXT1, NYAP1, OAF, OARD1, OAT, OAZ1, OAZ2, OC90, OCA2, OCRL, ODAD1, ODAD3, ODAD4, ODC1, ODF2, ODR4, OGFOD3, OGG1,
OIP5, OLFML2A, OLFML3, OLIG2, OMA1, OMP, OPA1, OPLAH, OPN3, OPN5, OPTN, OR1E1, OR1E2, OR2A14, OR2A4, OR2A7, OR2AE1, OR2C1, OR2C3, OR2L13, OR2T1, OR4F16, OR4F21, OR4F29, OR4F3,
OR4N2, OR4N3P, OR4N4, OR4N5, OR4S1, OR51B5, OR51S1, OR5T1, OR7E91P, ORAI1, ORAI3, ORC1, ORC2, ORC4, ORC6, OS9, OSBPL3, OSBPL6, OSBPL7, OSBPL8, OSCP1, OSGEPL1, OSGIN1, OSGIN2, OST4,
OSTCP1, OTOP2, OTOR, OTUD1, OTUD3, OTUD4, OTUD7B, OTULIN, OVCA2, OXCT2, OXLD1, OXR1, OXSR1, OXT, OXTR, P2RX4, P2RX6, P2RY1, P2RY11, P3H1, P3H3, P3H4, P4HA1, P4HA2, P4HA3,
P4HTM, PABIR1, PABPC1, PABPC1L, PABPC4, PACC1, PACS1, PACSIN3, PADI2, PADI6, PAF1, PAFAH1B1, PAFAH2, PAG1, PAGE1, PAGR1, PAICS, PAIP1, PAIP2, PAK1, PAK6, PAK6-AS1, PALD1, PALM, PALM2AKAP2,
PALM3, PAM16, PAN2, PANK2, PAPOLA, PAQR3, PAQR4, PAQR8, PARD6G, PARG, PARK7, PARL, PARM1, PARP1, PARP12, PARP14, PARP16, PARP3, PARP6, PARPBP, PARVA, PASK, PATL1, PATZ1, PAX2,
PAX6, PAX6-AS1, PAX9, PAXBP1, PBLD, PBX2, PBX4, PBXIP1, PCBD2, PCBP1, PCBP1-AS1, PCBP2, PCCB, PCDH1, PCDH12, PCDHA11, PCDHA4, PCDHA5, PCDHA6, PCDHA7, PCDHA8, PCDHA9, PCDHAC1, PCDHB10, PCDHB12,
PCDHB13, PCDHB14, PCDHB16, PCDHB18P, PCDHB2, PCDHB3, PCDHB5, PCDHB8, PCDHB9, PCDHGA1, PCDHGA10, PCDHGA11, PCDHGA12, PCDHGA2, PCDHGA3, PCDHGA4, PCDHGA5, PCDHGA6, PCDHGA7, PCDHGA8, PCDHGA9, PCDHGB1, PCDHGB2, PCDHGB3, PCDHGB4,
PCDHGB5, PCDHGB6, PCDHGB7, PCDHGC3, PCGF1, PCGF2, PCGF5, PCGF6, PCIF1, PCLAF, PCM1, PCMTD2, PCNA, PCNP, PCNT, PCNX1, PCOLCE, PCOTH, PCP4, PCSK1N, PCSK4, PCSK6, PCSK7, PCTP, PCYOX1,
PCYT2, PDCD1, PDCD10, PDCD11, PDCD2, PDCD4, PDCD6, PDCD6IP, PDCL3, PDE3B, PDE4A, PDE5A, PDE6B, PDE8A, PDE9A, PDF, PDGFA, PDGFRA, PDGFRL, PDIA3, PDIA4, PDIA6, PDK2, PDLIM1, PDLIM5,
PDLIM7, PDPK1, PDRG1, PDS5A, PDS5B, PDSS2, PDXK, PDZD11, PDZD8, PDZD9, PEAK1, PEAK3, PEAR1, PEBP1, PEDS1, PEDS1-UBE2V1, PEG10, PELI1, PELI2, PELI3, PENK, PER2, PER3, PERP, PES1,
PEX1, PEX10, PEX11B, PEX11G, PEX26, PEX5, PEX7, PFDN2, PFDN4, PFKFB2, PFKFB3, PFKFB4, PFKL, PFKP, PGAM1, PGAM5, PGAP2, PGAP3, PGAP4, PGAP6, PGBD2, PGCKA1, PGD, PGLS, PGLYRP1,
PGLYRP2, PGM2, PGP, PGPEP1, PGR, PGRMC2, PHACTR4, PHAX, PHC1, PHETA2, PHF1, PHF11, PHF13, PHF19, PHF24, PHF7, PHKG1, PHLDA1, PHLDA2, PHLDB1, PHLDB3, PHLPP1, PHOSPHO2, PHOSPHO2-KLHL23, PHTF2,
PHYHIP, PHYKPL, PI4KA, PI4KAP2, PIAS1, PIAS3, PIAS4, PIDD1, PIERCE1, PIEZO1, PIGC, PIGF, PIGH, PIGL, PIGN, PIGO, PIGP, PIGV, PIGW, PIGX, PIGZ, PIK3AP1, PIK3CD, PIK3IP1, PIK3R1,
PIK3R2, PILRA, PIM1, PIM2, PIN1, PINK1, PINX1, PIP4K2B, PIP4P2, PIP5K1B, PIP5K1C, PIP5KL1, PIR, PISD, PITPNA, PITPNC1, PITPNM1, PITX3, PJA2, PKD1P1, PKD2L2, PKIG, PKN1, PKN2, PKN3,
PKNOX1, PKNOX2, PKP4, PLA2G10, PLA2G4D, PLAA, PLAC9, PLAGL1, PLAGL2, PLAU, PLAUR, PLBD2, PLCB1, PLCB2, PLCB3, PLCD3, PLCG2, PLCL1, PLCL2, PLD1, PLD2, PLEC, PLEKHA2, PLEKHA3, PLEKHA5,
PLEKHA6, PLEKHA7, PLEKHA8P1, PLEKHB2, PLEKHF1, PLEKHG1, PLEKHG2, PLEKHG4, PLEKHH3, PLEKHJ1, PLEKHM1P1, PLEKHO2, PLIN3, PLIN5, PLK1, PLK2, PLK3, PLOD3, PLPP6, PLRG1, PLS1, PLSCR3, PLVAP, PLXDC1, PLXNA2,
PLXNB3, PLXND1, PMPCB, PMS2, PMS2P2, PMS2P4, PMS2P5, PMVK, PNISR, PNMA6A, PNMA6B, PNMT, PNOC, PNPLA3, PNPLA4, PNPLA7, PNRC1, PNRC2, POC1A, POC1B, POC1B-GALNT4, PODNL1, POFUT1, POFUT2, POFUT3,
POFUT4, POGK, POGLUT2, POGLUT3, POLA1, POLDIP3, POLE3, POLE4, POLG2, POLH, POLI, POLK, POLM, POLR1D, POLR1F, POLR1G, POLR2A, POLR2B, POLR2C, POLR2D, POLR2H, POLR2I, POLR2J, POLR2J2, POLR2J3,
POLR2J4, POLR2L, POLR3A, POLR3B, POLR3C, POLR3D, POLR3E, POLR3G, POLR3H, POLRMT, POM121, POM121C, POMK, POMT1, POMT2, PON3, POP1, POP7, POR, POTEF, POU2F1, POU2F2, POU2F3, POU3F1, POU4F1,
POU5F2, POU6F1, PPA2, PPARD, PPARGC1B, PPAT, PPDPF, PPFIA1, PPFIBP1, PPFIBP2, PPIA, PPIB, PPIF, PPIH, PPIL1, PPIL2, PPIL4, PPIL6, PPIP5K1, PPL, PPM1D, PPM1F, PPM1G, PPM1H, PPM1J,
PPM1N, PPME1, PPOX, PPP1CA, PPP1CB, PPP1R12A, PPP1R14A, PPP1R14B, PPP1R16B, PPP1R26, PPP1R27, PPP1R37, PPP1R3B, PPP1R3D, PPP1R3E, PPP1R42, PPP1R7, PPP1R9B, PPP2CA, PPP2CB, PPP2R2A, PPP2R5A, PPP3R1, PPP3R2, PPP4R1,
PPP4R2, PPP5C, PPP6C, PPP6R2, PPRC1, PPT1, PPY, PRAC2, PRAME, PRCD, PRDM1, PRDM4, PRDM8, PRDX1, PRDX3, PRDX4, PRDX5, PRDX6, PREB, PRELID1, PRELID2, PREP, PREX1, PRICKLE1, PRICKLE3,
PRICKLE4, PRIM1, PRIM2, PRIMPOL, PRKAA1, PRKAB1, PRKAB2, PRKACA, PRKAG1, PRKAG2, PRKAR1A, PRKAR2B, PRKCB, PRKCD, PRKCE, PRKCG, PRKCH, PRKCQ, PRKCSH, PRKCZ, PRKD2, PRKX, PRLHR, PRMT1, PRMT2IP,
PRMT3, PRMT5, PRND, PRNT, PROC, PROCA1, PROKR1, PROS1, PROSER2, PROSER3, PRP4K, PRPF18, PRPF3, PRPF38A, PRPF40A, PRPF40B, PRPF6, PRPH, PRR12, PRR14, PRR14L, PRR16, PRR23C, PRR5, PRR7,
PRRC2C, PRRG2, PRRT1, PRRT4, PRSS12, PRSS21, PRSS22, PRSS23, PRSS27, PRSS30P, PRSS33, PRSS35, PRSS36, PRSS38, PRSS41, PRSS48, PRSS50, PRSS56, PRTFDC1, PRUNE1, PRXL2C, PSCA, PSD3, PSD4, PSEN2,
PSENEN, PSG1, PSG10P, PSG11, PSG2, PSG3, PSG4, PSG5, PSG6, PSG7, PSG8, PSG9, PSMA1, PSMA7, PSMB4, PSMB7, PSMC3IP, PSMC4, PSMC5, PSMD1, PSMD11, PSMD13, PSMD3, PSMD5, PSMD6
